axon guidance (GO:0007411)
Caenorhabditis elegans, WormEnrichr library Coexpression Predicted GO Biological Process 2018

Set type: genes predicted for the term from their co-expression with genes already linked to it

Genes (200):
aat-3, acy-1, aex-3, afd-1, ajm-1, alg-1, apa-2, apl-1, atf-2, atg-2, atgp-1, B0198.3, blmp-1, bug-1, C24A8.6, cam-1, cbp-1, ccep-290, cdh-3, cdh-4, ced-11, ceh-20, ceh-44, ceh-6, cfi-1,
cgef-1, chd-3, che-2, che-3, clec-78, cls-3, cnt-2, coh-1, col-121, col-76, col-99, cpna-5, crb-1, cst-2, cwn-1, daf-19, daf-3, daf-8, ddr-1, dep-1, dgk-1, dgn-1, dlg-1, dpy-17, dpy-22,
dpy-23, dpy-27, dys-1, ebax-1, efn-4, egl-10, egl-19, egl-2, egl-27, egl-30, egl-46, elks-1, epi-1, exc-7, F10E7.9, F14B4.1, F43B10.1, F47G4.4, fmi-1, frm-2, frm-3, ftt-2, gap-2, gbb-1, gck-4,
gei-4, gid-2, gpb-1, grdn-1, hbl-1, hda-4, hlb-1, hmr-1, hst-3.2, jac-1, jmjd-3.1, jnk-1, jph-1, kal-1, klc-2, kpc-1, lad-2, lam-1, lam-2, ldb-1, let-413, let-526, lgl-1, lin-10, lin-14,
lin-17, lin-59, lrch-1, lrk-1, lrp-2, mab-20, madd-2, magi-1, mapk-15, mec-8, mig-10, mig-15, mig-6, myrf-2, nab-1, nsy-1, pac-1, pag-3, par-1, pat-3, pha-4, plc-1, plx-1, plx-2, pop-1,
pros-1, pry-1, ptp-3, ptrn-1, R09E10.5, rbc-1, rhgf-2, rpm-1, rrc-1, sad-1, sam-10, sax-3, sax-7, sdc-3, sdn-1, sea-2, sec-16A.2, set-16, shn-1, slo-1, slt-1, sma-1, sma-9, smp-1, snf-1,
sor-1, spc-1, sqt-3, src-1, ssl-1, stn-1, sup-12, sup-26, sup-37, syd-1, syd-2, syg-1, syg-2, ten-1, tln-1, toca-1, tol-1, ttx-1, tub-2, twk-11, uig-1, unc-10, unc-115, unc-13, unc-16,
unc-18, unc-2, unc-33, unc-34, unc-36, unc-41, unc-44, unc-5, unc-51, unc-53, unc-6, unc-68, unc-70, unc-73, unc-79, unc-83, vab-1, vab-10, vab-3, vps-50, Y67D8C.9, zag-1, zfh-2, zfp-1, zoo-1
